Relations of Homo sapiens IL5 in MSigDB transcription factor motif sets, through Pathway Commons

IL5 has its expression controlled by ATP12A; FOXA2; GATA1; GATA3 [PMID 11790301, 15826950]; POU1F1.